Kinome_1976
Homo sapiens, DSigDB

Evidence: kinase inhibitor profiling, Roche panel

Targets (1):
- CSNK1D (casein kinase 1 delta): Ki 7.94328 nM
